# adult ventral external mesothorax

Organism: Drosophila melanogaster
Source: Alliance of Genome Resources curated wild-type expression

Entire ventral region of the adult external mesothorax, including pleural and sternal integumentary features.

Genes expressed here (1):
- E(spl)mgamma-HLH (Enhancer of split mgamma, helix-loop-helix): (pupal stage P6, in situ reporter) PMID:10452845

Further genes annotated to more specific terms (10):
ac, ara, caup, ds, hth, Mcr, Psn, sd, Ten-m, Tep4

Identifier: FBbt:00004590
Parent terms: is a organ system subdivision; is a ventral ectoderm derivative; part of adult external mesothorax
Child terms with annotated genes: mesothoracic pleurum (10)
